Compounds and their targets, DrugCentral
Organism: Porphyromonas gingivalis

linagliptin: Dipeptidyl peptidase IV (DPP IV; pIC50 5; unclassified)
sitagliptin: Dipeptidyl peptidase IV (DPP IV; pIC50 4.75; unclassified)
vildagliptin: Dipeptidyl peptidase IV (DPP IV; pKi 7.77; unclassified)
